hsa-miR-4632
Homo sapiens, Harmonizome dataset TargetScan Predicted Nonconserved microRNA Targets

Link: http://www.targetscan.org/cgi-bin/targetscan/vert_70/targetscan.cgi?mirg=hsa-miR-4632
Set type: microRNA
Association: target gene-microRNA associations predicted using nonconserved miRNA seed sequences
Measurement: association by computational motif search

Genes (136):
- MOB1B (MOB kinase activator 1B)
- NSDHL (NAD(P) dependent 3-beta-hydroxysteroid dehydrogenase NSDHL)
- PTGDR2 (prostaglandin D2 receptor 2)
- CYB5B (cytochrome b5 type B)
- SHB (SH2 domain containing adaptor protein B)
- SLC11A1 (solute carrier family 11 member 1)
- PDX1 (pancreatic and duodenal homeobox 1)
- B3GNT3 (UDP-GlcNAc:betaGal beta-1,3-N-acetylglucosaminyltransferase 3)
- ETHE1 (ETHE1 persulfide dioxygenase)
- NRG1 (neuregulin 1)
- SLC35E2A (solute carrier family 35 member E2A (pseudogene))
- SLC7A6OS (solute carrier family 7 member 6 opposite strand)
- GPRC5A (G protein-coupled receptor class C group 5 member A)
- TMEM91 (transmembrane protein 91)
- SERTAD4 (SERTA domain containing 4)
- LINC01205 (long independently transcribed non-coding RNA 1205)
- PCDHGA11 (protocadherin gamma subfamily A, 11)
- MAGI2 (membrane associated guanylate kinase, WW and PDZ domain containing 2)
- RBBP8NL (RBBP8 N-terminal like)
- NKAIN4 (sodium/potassium transporting ATPase interacting 4)
- RRP1 (ribosomal RNA processing 1)
- HTRA3 (HtrA serine peptidase 3)
- MROH6 (maestro heat like repeat family member 6)
- SNAP47 (synaptosome associated protein 47)
- MICAL3 (microtubule associated monooxygenase, calponin and LIM domain containing 3)
- CASKIN1 (CASK interacting protein 1)
- TPCN2 (two pore segment channel 2)
- PSAP (prosaposin)
- ZFP14 (ZFP14 zinc finger protein)
- KLC1 (kinesin light chain 1)
- ZFTRAF1 (zinc finger TRAF-type and ring finger containing 1)
- PRRG1 (proline rich and Gla domain 1)
- SEMA3B (semaphorin 3B)
- ADAMTS8 (ADAM metallopeptidase with thrombospondin type 1 motif 8)
- PLEKHM2 (pleckstrin homology and RUN domain containing M2)
- RNF224 (ring finger protein 224)
- BCAS1 (brain enriched myelin associated protein 1)
- PIEZO1 (piezo type mechanosensitive ion channel component 1 (Er blood group))
- NT5C (5', 3'-nucleotidase, cytosolic)
- NSFL1C (NSFL1 cofactor)
- CTNS (cystinosin, lysosomal cystine transporter)
- C16orf82 (chromosome 16 open reading frame 82)
- SMIM10 (small integral membrane protein 10)
- SPOCK2 (SPARC (osteonectin), cwcv and kazal like domains proteoglycan 2)
- CDPF1 (cysteine rich DPF motif domain containing 1)
- ZNF497 (zinc finger protein 497)
- PARP12 (poly(ADP-ribose) polymerase family member 12)
- IST1 (IST1 factor associated with ESCRT-III)
- NDE1 (nudE neurodevelopment protein 1)
- MBP (myelin basic protein)
- GAS2L1 (growth arrest specific 2 like 1)
- SLC1A7 (solute carrier family 1 member 7)
- PLEKHO2 (pleckstrin homology domain containing O2)
- AKT2 (AKT serine/threonine kinase 2)
- RASGEF1C (RasGEF domain family member 1C)
- CELF1 (CUGBP Elav-like family member 1)
- BSG (basigin (Ok blood group))
- EIF4G1 (eukaryotic translation initiation factor 4 gamma 1)
- ENTPD6 (ectonucleoside triphosphate diphosphohydrolase 6)
- CLN8 (CLN8 transmembrane ER and ERGIC protein)
- CDR2L (cerebellar degeneration related protein 2 like)
- FZD10 (frizzled class receptor 10)
- CDH24 (cadherin 24)
- TAFA5 (TAFA chemokine like family member 5)
- SEMA4D (semaphorin 4D)
- TMEM213 (transmembrane protein 213)
- MRPL23 (mitochondrial ribosomal protein L23)
- BRSK2 (BR serine/threonine kinase 2)
- P2RX6 (purinergic receptor P2X 6)
- GJD3 (gap junction protein delta 3)
- ABHD15 (abhydrolase domain containing 15)
- OTUD5 (OTU deubiquitinase 5)
- FBXO31 (F-box protein 31)
- SPNS2 (SPNS lysolipid transporter 2, sphingosine-1-phosphate)
- SPRY4 (sprouty RTK signaling antagonist 4)
- SPSB4 (splA/ryanodine receptor domain and SOCS box containing 4)
- SEMA6C (semaphorin 6C)
- TOR4A (torsin family 4 member A)
- RAB11B (RAB11B, member RAS oncogene family)
- MTUS2 (microtubule associated scaffold protein 2)
- EFR3B (EFR3 homolog B)
- SURF6 (surfeit 6)
- ARHGEF18 (Rho/Rac guanine nucleotide exchange factor 18)
- ITM2C (integral membrane protein 2C)
- EDC3 (enhancer of mRNA decapping 3)
- EEPD1 (endonuclease/exonuclease/phosphatase family domain containing 1)
- MCF2L (MCF.2 cell line derived transforming sequence like)
- PTPN1 (protein tyrosine phosphatase non-receptor type 1)
- PRDM2 (PR/SET domain 2)
- NEUROG3 (neurogenin 3)
- RSL1D1 (ribosomal L1 domain containing 1)
- RGMB (repulsive guidance molecule BMP co-receptor b)
- JUN (Jun proto-oncogene, AP-1 transcription factor subunit)
- MAN1A2 (mannosidase alpha class 1A member 2)
- RFX1 (regulatory factor X1)
- FADS2 (fatty acid desaturase 2)
- RAB35 (RAB35, member RAS oncogene family)
- MTSS2 (MTSS I-BAR domain containing 2)
- HBA1 (hemoglobin subunit alpha 1)
- MAPK4 (mitogen-activated protein kinase 4)
- KCNJ2 (potassium inwardly rectifying channel subfamily J member 2)
- USP7 (ubiquitin specific peptidase 7)
- CPLX1 (complexin 1)
- ATP2A2 (ATPase sarcoplasmic/endoplasmic reticulum Ca2+ transporting 2)
- CLCN7 (Cl-/H+ antiporter 7)
- SSTR5 (somatostatin receptor 5)
- CHD8 (chromodomain helicase DNA binding protein 8)
- COL9A2 (collagen type IX alpha 2 chain)
- NPL (N-acetylneuraminate pyruvate lyase)
- TMPRSS3 (transmembrane serine protease 3)
- PTK7 (protein tyrosine kinase 7 (inactive))
- TAL1 (TAL bHLH transcription factor 1, erythroid differentiation factor)
- GPA33 (glycoprotein A33)
- TRMT61A (tRNA methyltransferase 61A)
- G6PC3 (glucose-6-phosphatase catalytic subunit 3)
- BBS1 (Bardet-Biedl syndrome 1)
- BCL9L (BCL9 like)
- MSC (musculin)
- FASTKD4 (FASTK mitochondrial RNA regulator 4)
- CTDP1 (CTD phosphatase 1)
- ONECUT1 (one cut homeobox 1)
- LIPH (lipase H)
- WDR82 (WD repeat domain 82)
- TMEM132E (transmembrane protein 132E)
- MYBL2 (MYB proto-oncogene like 2)
- OGDHL (oxoglutarate dehydrogenase L)
- SYT7 (synaptotagmin 7)
- UBE2G2 (ubiquitin conjugating enzyme E2 G2)
- ZNF746 (zinc finger protein 746)
- SDC1 (syndecan 1)
- TSPAN15 (tetraspanin 15)
- BCKDHA (branched chain keto acid dehydrogenase E1 subunit alpha)
- TRPM2 (transient receptor potential cation channel subfamily M member 2)
- ESYT2 (extended synaptotagmin 2)
- FIBCD1 (fibrinogen C domain containing 1)
- GIPC1 (GIPC PDZ domain containing family member 1)
